Phenotype: decreased caudal vertebrae number
Species: Mus musculus
Database: Mouse Genome Informatics, Mammalian Phenotype annotations of single-gene genotypes
Description: reduced number of the bony segments of the tail or tail remnant
Identifier: MP:0001539
Synonyms: decreased number of caudal vertebrae; decreased number of tail vertebrae; reduced caudal vertebrae number
Parent terms: is a abnormal caudal vertebrae morphology; is a decreased vertebrae number
Child terms with annotated genes: absent caudal vertebrae (9)

Genes whose perturbation gives this phenotype (32):
- Axin1 (axin 1): Axin1<Fu>/Axin1<+> PMID:17246824; Axin1<Fu>/Axin1<Fu> PMID:17246824; Axin1<Fu-ki>/Axin1<+>
- Brd7 (bromodomain containing 7): Brd7<tm2a(EUCOMM)Wtsi>/Brd7<+>
- Dact1 (dishevelled-binding antagonist of beta-catenin 1): Dact1<tm1.1Bnrc>/Dact1<tm1.1Bnrc> PMID:19701191; Dact1<tm1Yegc>/Dact1<tm1Yegc> PMID:20145239
- Dll3 (delta like canonical Notch ligand 3): Dll3<pu>/Dll3<pu>; Dll3<tm1Rbe>/Dll3<tm1Rbe> PMID:11923214
- Dsht: Dsht/Dsht<+>
- Dusp4 (dual specificity phosphatase 4): Dusp4<tm1a(EUCOMM)Wtsi>/Dusp4<tm1a(EUCOMM)Wtsi>
- Fgf3 (fibroblast growth factor 3): Fgf3<tm1Mrc>/Fgf3<tm1Mrc> PMID:8223243
- Fgfr1 (fibroblast growth factor receptor 1): Fgfr1<tm2Jrt>/Fgfr1<tm2Jrt> PMID:9694798; Fgfr1<tm1Jrt>/Fgfr1<tm2Jrt> PMID:9694798; Fgfr1<tm4Jrt>/Fgfr1<tm4Jrt> PMID:9694798; 2 more
- Gdf11 (growth differentiation factor 11): Gdf11<tm1Sjl>/Gdf11<tm1Sjl> PMID:10391213; Gdf11<tm1Clf>/Gdf11<tm1Clf> PMID:12546816
- Hi: Hi/Hi<+>; Hi/Hi
- jg (jagged tail): jg/jg
- Knk: Knk/Knk<+> PMID:19877283
- Lfng (LFNG O-fucosylpeptide 3-beta-N-acetylglucosaminyltransferase): Lfng<tm1Rjo>/Lfng<tm1Rjo> PMID:19479951; Lfng<tm1Rjo>/Lfng<tm1Rjo> PMID:19956724
- mea (meander tail): mea/mea PMID:608946
- Mta1 (metastasis associated 1): Mta1<tm1a(EUCOMM)Wtsi>/Mta1<+>; Mta1<tm1a(EUCOMM)Wtsi>/Mta1<tm1a(EUCOMM)Wtsi>
- Ndc1 (NDC1 transmembrane nucleoporin): Ndc1<sks>/Ndc1<sks> PMID:3220432
- Noto (notochord homeobox): Noto<tc>/Noto<tc> PMID:13837681
- Nrarp (Notch-regulated ankyrin repeat protein): Nrarp<tm1Ybes>/Nrarp<tm1Ybes> PMID:21795391
- Pex3 (peroxisomal biogenesis factor 3): Pex3<tm1a(EUCOMM)Wtsi>/Pex3<tm1a(EUCOMM)Wtsi>
- Pt (pintail): Pt/Pt<+>; Pt/Pt
- Rpl24 (ribosomal protein L24): Rpl24<Bst>/Rpl24<+> PMID:15289434
- Rpl38 (ribosomal protein L38): Rpl38<Ts>/Rpl38<+> PMID:14779008
- Rps7 (ribosomal protein S7): Rps7<Zma>/Rps7<+> PMID:23382688
- Sfn (stratifin): Sfn<Er>/Sfn<Er> PMID:479550
- T (brachyury, T-box transcription factor T): T/T<+> PMID:13575656
- Tl5: Tl5/Tl5<+>
- Twsg1 (twisted gastrulation BMP signaling modulator 1): Twsg1<tm1.1Mboc>/Twsg1<tm1.1Mboc> PMID:15013800
- Wls (wntless WNT ligand secretion mediator): Wls<em1Jgg>/Wls<em1Jgg> PMID:34587386; Wls<em2Jgg>/Wls<em2Jgg> PMID:34587386
- Wnt3a (WNT family member 3A): Wnt3a<vt>/Wnt3a<vt> PMID:14832454; Wnt3a<vt>/Wnt3a<vt> PMID:8595882
- Zbtb16 (zinc finger and BTB domain containing 16): Zbtb16<tm1Ppp>/Zbtb16<tm1Ppp> PMID:10835630
- Zic3 (zinc finger protein of the cerebellum 3): Zic3<Bn>/Zic3<+> PMID:10861288; Zic3<Bn>/Zic3<Bn> PMID:10861288
- Zmynd8 (zinc finger, MYND-type containing 8): Zmynd8<tm1a(EUCOMM)Wtsi>/Zmynd8<+>

Further genes annotated to more specific terms (6):
- Acan (aggrecan)
- Gt(ROSA)26Sor (gene trap ROSA 26, Philippe Soriano)
- Pcsk5 (proprotein convertase subtilisin/kexin type 5)
- Sp8 (trans-acting transcription factor 8)
- Tacc3 (transforming, acidic coiled-coil containing protein 3)
- Wnt5a (WNT family member 5A)
